Compounds and their targets, Probes & Drugs
Organism: Homo sapiens
Each line gives the genes, then the name.

SMPD1 (inhibitor; biochemical pActivity 6.18) -> WJYK50
SMPD1 (inhibitor; biochemical pActivity 6.49) -> compound 21b [PMID: 31944697]
SMPD2 (biochemical pActivity 4.47) -> PD129147
SMPD3 (biochemical pActivity 6.52; cellular pActivity 6.52) -> PDDC
SMPD3 (biochemical pActivity 6.89) -> PD214047
SMURF1 (biochemical pActivity 6.75) -> Smurf-1-IN-20
SMURF1 (biochemical pActivity 7.04; cellular pActivity 6.5) -> Smurf1-IN-1
SMURF1 (biochemical pActivity 7.77); SMURF2 (biochemical pActivity 6.08) -> PD128525
SMURF1 (biochemical pActivity 8.66); SMURF2 (biochemical pActivity 6.76) -> PD128687
SMURF1 (biochemical pActivity 9.05; cellular pActivity 9.05) -> PD128337
SMURF2 (biochemical pActivity 5.43); SMURF1 (biochemical pActivity 7.96; cellular pActivity 6.64) -> PD128535
SMYD2 (biochemical pActivity 5.77) -> (R)-BAY-598
SMYD2 (biochemical pActivity 7.34; cellular pActivity 6.75) -> BAY-598
SMYD2 (biochemical pActivity 7.77; cellular pActivity 5.61) -> AZ506
SMYD2 (biochemical pActivity 7.8; cellular pActivity 7.65) -> EPZ032597
SMYD2 (biochemical pActivity 8.41; cellular pActivity 8.52) -> EPZ033294
SMYD2 (biochemical pActivity 8.55) -> A-893
SMYD2 (inhibitor; biochemical pActivity 6.92; cellular pActivity 5.54) -> AZ505
SMYD2 (inhibitor; biochemical pActivity 7.95; cellular pActivity 7.34) -> PFI-5
SMYD3 (biochemical pActivity 4.93) -> BCI-121
SMYD3 (biochemical pActivity 7.14; cellular pActivity 5.36) -> SMYD3-IN-1
SMYD3 (biochemical pActivity 7.37); SMYD2 (biochemical pActivity 6.46) -> GSK2807
SMYD3 (biochemical pActivity 8.52; cellular pActivity 7.44) -> EPZ031686
SMYD3 (inhibitor; biochemical pActivity 5.21; cellular pActivity 5.05) -> EM127
SMYD3 (inhibitor; biochemical pActivity 8.52) -> EPZ031686
SNCA (binding agent; biochemical pActivity 9.05) -> MK-7337
SNCA (biochemical pActivity 4.93) -> PD205914
SNCA (biochemical pActivity 5.07); CHAT (biochemical pActivity 5.52) -> bis-ANS (potassium salt) 
SNCA (biochemical pActivity 5.48) -> NPT200-11
SNCA (biochemical pActivity 5.97) -> α-Synuclein inhibitor 10
SNCA (biochemical pActivity 6.16) -> MINZASOLMIN
SNCA (biochemical pActivity 6.4) -> (S)-UCB0599
SNCA (cellular pActivity 5.14) -> PROCYANIDIN B1
SNCA (cellular pActivity 5.3) -> PD215614
SNCA (cellular pActivity 5.37) -> PROCYANIDIN B2
SNCA (cellular pActivity 7.0) -> PD121252
SNCA (degrader; biochemical pActivity 5.94; cellular pActivity 5.7); CRBN (cellular pActivity 5.3) -> alphaSyn PROTAC 2b
SNCA (inhibitor; biochemical pActivity 6.72) -> EMRUSOLMIN
SNRNP200 (cellular pActivity 6.49) -> Brr2-IN-3
SNRNP200 (cellular pActivity 7.38) -> TP-061
